Organism: Homo sapiens
Source: CellMarker 2.0
Tissue: Colorectum
Condition: Colorectal cancer

Marker genes (4):
- EPCAM (epithelial cell adhesion molecule): experiment (PMID 33898197)
- CDH1 (cadherin 1): experiment (PMID 33898197)
- KRT19 (keratin 19): experiment (PMID 33898197)
- KRT8 (keratin 8): experiment (PMID 33898197)

Cell type: Epithelial cell, Colorectum, Colorectal cancer
Cell Ontology: CL:0000066
Papers: Colorectal Cancer Stem Cell States Uncovered by Simultaneous Single-Cell Analysis of Transcriptome and Telomeres. Advanced science (Weinheim, Baden-Wurttemberg, Germany) 2021 (PMID 33898197)
